Rolandic epilepsy-speech dyspraxia syndrome ORPHA:163721
Homo sapiens, Enrichr library Orphanet Augmented 2021

Set type: genes associated with a disease
Resource: http://www.orphadata.org/

Genes (102):
CCN2 KIRREL1 FBXL7 PDGFRA KIAA1549L FBN1 TGFB2 HSPB8 FIBIN CACNA2D1 DZIP1 CRYAB PRRX1 DST THY1 DDAH1 PHLDB1 PSD3 GJA1 DKK3 DGKI LAMA4 LAMA2 DDR2 LARP6
CCN1 SLIT2 CNN3 ADGRL2 EPB41L1 COL5A2 PRICKLE2 PARVA PCDHGB7 APBB2 CALD1 LIFR BGN TNC PLPP3 DPYSL3 COL16A1 COL4A2 PTPRG CDH11 MAP1B NUAK1 ANTXR1 RND3 CHST3
ARHGAP23 YAP1 AXL SEMA5A HTRA1 TMEM47 PLS3 PPP1R3C FN1 NCKAP1 GNG12 SRPX2 AMOTL2 RGS4 FGF14 STARD13 ANK2 PLSCR4 FSTL1 PTN NTM EFEMP1 SPOCK1 GRIN2A FGF1
DENND2B NAV2 ADAMTSL1 TJP1 PTPN21 FERMT2 WWTR1 FNDC4 TEAD1 CCDC80 TIMP3 MPDZ EGFR ANGPTL2 GLIS3 PLAT RASAL2 PCDH7 EDIL3 SOX9 SMARCA1 COL12A1 PDE1C COL4A1 LHFPL6
KIAA1217 SCARA3
